# protein localization to membrane

Organism: Homo sapiens
Source: miEAA, miRPathDB GO Biological process mature

microRNAs (43):
hsa-miR-1-3p hsa-miR-100-5p hsa-miR-1180-3p hsa-miR-126-3p hsa-miR-128-3p hsa-miR-1296-5p hsa-miR-133a-3p hsa-miR-135a-5p hsa-miR-138-5p hsa-miR-143-3p hsa-miR-15b-5p hsa-miR-16-5p hsa-miR-186-5p hsa-miR-199a-5p hsa-miR-200a-3p hsa-miR-200b-3p hsa-miR-205-5p hsa-miR-22-3p hsa-miR-221-3p hsa-miR-25-3p hsa-miR-29b-3p hsa-miR-31-5p hsa-miR-324-3p hsa-miR-331-3p hsa-miR-34a-5p
hsa-miR-3678-5p hsa-miR-423-3p hsa-miR-423-5p hsa-miR-4464 hsa-miR-451a hsa-miR-484 hsa-miR-493-3p hsa-miR-495-3p hsa-miR-503-5p hsa-miR-507 hsa-miR-557 hsa-miR-574-3p hsa-miR-615-3p hsa-miR-641 hsa-miR-652-3p hsa-miR-744-5p hsa-miR-892b hsa-miR-92a-3p
